microRNA set: histone H3K79 methyltransferase activity (GO:0031151)
Species: Homo sapiens
Database: miEAA, GO Annotations indirect mature

microRNAs (46):
hsa-miR-512-5p, hsa-miR-1249-5p, hsa-miR-6797-5p, hsa-miR-92a-3p, hsa-miR-5690, hsa-miR-4676-3p, hsa-miR-29a-3p, hsa-miR-589-3p, hsa-miR-6835-5p, hsa-miR-892c-3p, hsa-miR-4443, hsa-miR-6751-5p, hsa-miR-767-5p, hsa-miR-4472, hsa-miR-6762-5p, hsa-miR-5692a, hsa-miR-128-1-5p, hsa-miR-92a-2-5p, hsa-miR-5585-3p, hsa-miR-1227-5p, hsa-miR-6787-3p, hsa-miR-3663-3p, hsa-miR-452-5p, hsa-miR-5010-3p, hsa-miR-485-5p,
hsa-miR-6756-5p, hsa-miR-6845-5p, hsa-miR-6515-5p, hsa-miR-329-5p, hsa-miR-541-5p, hsa-miR-128-2-5p, hsa-miR-29c-3p, hsa-miR-2113, hsa-miR-6842-5p, hsa-miR-4781-3p, hsa-miR-6766-5p, hsa-miR-6752-5p, hsa-miR-29b-3p, hsa-miR-1208, hsa-miR-4447, hsa-let-7c-5p, hsa-miR-412-3p, hsa-miR-6804-5p, hsa-miR-6803-5p, hsa-miR-1203, hsa-miR-7110-5p
